Gene list: congenital malformation of the left heart
Species: Homo sapiens
Database: Harmonizome dataset HPO Gene-Disease Associations
Link: http://compbio.charite.de/hpoweb/showterm?id=HP:0045017
Set type: phenotype
Association: gene-phenotype associations by mapping disease genes to disease phenotypes
Measurement: association by data aggregation

Genes (13):
CCDC22, DTNA, FOXF1, GATA4, GJA1, MKKS, NKX2-5, NR2F2, NSDHL, TBX1, TBX5, WASHC5, WT1
